cytoplasmic RNA surveillance
Saccharomyces cerevisiae S288C, Gene Ontology annotations

The set of processes involved in identifying and degrading defective or aberrant RNAs within the cytoplasm.

Identifier: GO:0071026
Synonyms: cytoplasmic aberrant RNA catabolic process; cytoplasmic RNA quality control
Parent terms: is a RNA surveillance
Aspect: biological process
Evidence codes: NAS non-traceable author statement

Genes annotated directly (3):
- NAM7 (ATP-dependent RNA helicase NAM7): involved in, NAS PMID:1569946
- UPF3 (Upf3p): involved in, NAS PMID:1569946
- NMD2 (Nmd2p): involved in, NAS PMID:1569946

Complexes and other annotated entities (1):
- Nonsense-mediated decay complex: involved in, NAS PMID:1569946
